organ system benign neoplasm
Rattus norvegicus, Alliance of Genome Resources disease annotations

A benign neoplasm that is classified by the organ system from which it is arising from.

Identifier: DOID:0060085
Parent terms: is a benign neoplasm; is a Neoplasms by Site
Child terms with annotated genes: respiratory system benign neoplasm (17); reproductive organ benign neoplasm (30); gastrointestinal system benign neoplasm (201); endocrine organ benign neoplasm (86); cardiovascular organ benign neoplasm (73); thoracic benign neoplasm (2); musculoskeletal system benign neoplasm (72); nervous system benign neoplasm (57); integumentary system benign neoplasm (52); urinary system benign neoplasm (3)
Further genes annotated only to more specific terms: 438
Evidence codes: IEA electronic annotation

Associated genes (2):
- Lats2 (large tumor suppressor kinase 2): implicated via orthology, IEA based on LATS2 (Hsa)
- Lats1 (large tumor suppressor kinase 1): implicated via orthology, IEA based on LATS1 (Hsa)
